Gene list: Epilepsies, Partial
Species: Homo sapiens
Database: Harmonizome dataset CTD Gene-Disease Associations
Link: http://ctdbase.org/detail.go?type=disease&acc=MESH:D004828
Set type: disease
Association: gene-disease associations by manual literature curation
Measurement: association by literature curation

Genes (34):
KCNT1, ABCC1, ABCC2, GABRA1, ABCB1, CYP3A4, KYAT1, GABRA2, CYP19A1, NR1I2, GAD1, GAD2, GNAI2, DRD2, NUCLEOLIN, GABRB3, BDNF, BCL2, FOS, GABRB2, SLC1A1, NR3C1, SLC22A7, GSTM1, HSD3B2,
CYP2C19, GABRG2, NOS2, BAX, ALAS1, SOD2, DHFR, ST13, CYP17A1
